Organism: Aspergillus nidulans FGSC A4
Source: Gene Ontology annotations
Aspect: molecular function
Evidence codes: IEA electronic annotation

Genes annotated directly (1):
- ANIA_08843: enables, IEA

GO term: homoserine kinase activity
Catalysis of the reaction: L-homoserine + ATP = O-phospho-L-homoserine + ADP + 2 H+.
Identifier: GO:0004413
Parent terms: is a phosphotransferase activity, alcohol group as acceptor; is a amino acid kinase activity
